GO term: porphyrin-containing compound biosynthetic process
Species: Escherichia coli K-12
Database: Gene Ontology annotations
Description: The chemical reactions and pathways resulting in the formation of any member of a large group of derivatives or analogs of porphyrin. Porphyrin consists of a ring of four pyrrole nuclei linked each to the next at their alpha positions through a methine group.
Identifier: GO:0006779
Parent terms: is a porphyrin-containing compound metabolic process; is a tetrapyrrole biosynthetic process
Child terms with annotated genes: uroporphyrinogen III biosynthetic process (2); heme biosynthetic process (9)
Aspect: biological process
Evidence codes: IBA biological aspect of ancestor; IEA electronic annotation; IMP mutant phenotype; ISS sequence or structural similarity

Genes annotated directly (4):
- hemE (uroporphyrinogen decarboxylase): acts upstream of or within, IMP PMID:1104578 | involved in, IEA
- hemG (protoporphyrinogen oxidase): acts upstream of or within, IMP PMID:7788523
- hemN (coproporphyrinogen III dehydrogenase): involved in, IEA; IBA
- hemW (heme chaperone HemW): involved in, IEA; ISS; IBA

Genes annotated directly: involved in, IEA (4):
- cysG (siroheme synthase)
- hemB (porphobilinogen synthase)
- hemF (coproporphyrinogen III oxidase)
- hemH (ferrochelatase)

Further genes annotated to more specific terms (4):
cyoE hemC hemD yfdG
